Organism: Homo sapiens
Source: DSigDB
Evidence: text mining of abstracts

Genes named with it (7):
- AGRP (agouti related neuropeptide): PMID 20810821, 21490776, 24160907, 21252454, 23272094, 20045273
- CCR5 (C-C motif chemokine receptor 5): PMID 22162985, 21215124, 21215124, 24362768, 24345729
- CD4 (CD4 molecule): PMID 24552395, 21342052, 24695108, 23691224, 22303447, 21955541
- HBB (hemoglobin subunit beta): PMID 23555926, 22540188, 21673195, 20467944, 23275205, 21494566
- INS (insulin): PMID 23636286, 24586518, 22876550, 20073992, 20073992, 23980620
- MT4 (metallothionein 4): PMID 21233535, 19959368, 23081918, 22069085, 24667336
- SRY (sex determining region Y): PMID 24552395, 23689813, 24555530, 24144899, 24507237, 20950432

Compound: stavudine
